EPHA8 human kinase ARCHS4 coexpression
Homo sapiens, Enrichr library ARCHS4 Kinases Coexp

Set type: genes whose expression correlates most with the named gene across public RNA-seq samples
Resource: http://amp.pharm.mssm.edu/archs4

Genes (299):
NAP1L3 RP5-1163L11.2 ASTL APLP1 TIMM50 FAAHP1 RP11-82H13.2 CTC-507E2.2 CCDC146 COMTD1 RP11-80I15.1 NF1P8 AC114812.9 BRSK2 ATP13A2 FSD1 NLRP5 AC012671.2 PHF13 AC008753.3 BMP15 C11orf40 GPRIN1 LHFPL4 CTC-448F2.6
SHISA7 HRCT1 TSPY3 MPP2 STXBP6 DTNB CTC-543D15.1 PAFAH1B2 TMEM44 NDUFB9P1 SINHCAFP2 SMPD3 TECTA TUBB2B GPC2 GALNT16 KCNK15 CHRNA4 GPR149 CTB-60B18.10 SLC25A24P2 TMEM240 GNB3 MYCN MAPK6P4
ZC3H13 SLX9P1 CDC25A UCMA TRAJ31 TRAV1-2 RND2 NREP MPV17L2 PPM1E MAB21L2 SYT9 HOXA1 ATP5PDP1 GDAP1L1 ASNSP4 ZSCAN10 RP11-277B15.1 NLRP13 NDUFAF4P1 VPS37D KCNJ5 TCAF1 AP2A2 CDT1
ZNF786 PADI6 SKOR1 DRGX PODXL2 MIIP ZNF516 RIC8B KLRG2 BTF3P5 MMP20 TOMM40 GABRB3 TAF4B CYP2S1 CENPV INA SAT2 NT5C3B RPL23AP59 MANEAL APC2 TLCD3B SMARCA4 VPS4A
C4orf46 CAMSAP3 AGPAT1 RP11-321A17.3 CSNK1E NABP2 ISLR2 BX255923.2 CDK20 ZNF3 GPR153 ZMYND19 DUX4L18 FIMP1 PTH2 SSX13P ZNF641 C19orf44 ATP8A2 RP11-93I21.2 NAP1L6P ERI3 NACAD LOC102724560 SMCO2
FAM171A2 RIMS4 IMPG2 CDIPTOSP HOXC4 DLX2 FEZF1 TUBB2A PLA2G4B LAMC3 TDRD15 TRBV7-6 PABPN1L INPP5J NTPCR ADGRL1 FANK1 A1BG CIB2 ZNF705D BRINP1 LINGO1 TSLIG1 MPP3 ZP1
MSANTD3-TMEFF1 CTD-2270N23.1 ARHGEF7 ACTL6B DPYSL3 ARID3B TCP10L2 KCNK9 RP5-877J2.1 LRP3 TDRD1 DRC5 KRT17P2 ICMT HNRNPA3P2 RP4-778K6.1 PHB1P5 RPL12P4 WDR86 RAB28P5 RUSC1 ZNF385B KIF5C DBNDD1 HIC2
GDF9 LSM3P3 SNF8 RPS19BP1 RPS4XP23 NLRP9 RP11-949J7.8 PAGR1 GARIN5A CACNA1B RSPO4 ZP3 NLRP4 UCHL1 SLC22A14 DCC PPDPF MRPL10 SPATA33 WWP1P1 PPP1R2P6 MAP6 SLC41A3 ZP2 SLC13A4
CCDC89 MKRN6P AC004953.1 RP4-559A3.7 MYL6BP1 MATCAP1 SMIM10L2A ZIC5 ATP1A4 RP11-425L10.1 RPL7P53 FAM81A PROSER1 CELF3 TRH ACCSL FBXO22 SERPINH1P1 NACAP8 ZNF462 TRAV3 TTC6 SLC25A3P1 ENO2 SIGLECL1
CFAP298 BRD9P2 APBB1 XPO6P1 ZNF890P CACNA1H SOBP SBK1 RP1-152L7.8 BOLA2B DPYSL5 TSPY2 FBLL1 SLC38A8 HMX1 CHCHD10 RP11-211N8.6 TUBB8P10 RP11-156F23.2 RP11-296O14.1 TUBBP5 MAP1B AP000568.2 TUBB8B PIN4P1
SPATA6 RP5-878I13.1 PITX2 ANKS3 NPAS1 CTXN1 HOXB7 RP11-445P17.5 RAD51L3-RFFL ZAR1 CHST8 RAC3 GOLGA1 ELAVL3 EPHA10 FOXH1 MARCKSL1 GLRA2 GOLGA8IP PES1P1 ZCCHC17 TBR1 CELSR3 ALG1 RP11-144C15.1
IQCK PRR7 FAM241B RP11-45P15.2 AL590235.1 NKX2-4 NCOA6 HS3ST4 SLIT1 NRTN RP11-219G10.1 MAGEF1 TAF4 ACTL8 TRAPPC4 RIMS2 ZP4 RADIL AC006042.8 MYT1 MLST8 SEZ6L2 C19orf81 CDK5R2
